microRNA set: UGUGGGU
Species: Homo sapiens
Database: miEAA, miRBase Seed family mature

microRNAs (1):
hsa-miR-6759-5p
